Structure: embryonic/larval midgut interstitial cell
Species: Drosophila melanogaster
Database: Alliance of Genome Resources curated wild-type expression
Description: Columnar cell of the middle midgut, with short microvilli and deep infolding of the basement membrane forming a basal labyrinth. In the anterior region of the middle midgut, these cells alternate with copper cells. Their diameter increases from anterior to posterior.
Identifier: FBbt:00001888
Synonyms: larval midgut interstitial cell
Parent terms: is a midgut interstitial cell; is a larval midgut enterocyte; part of embryonic/larval middle midgut

Genes expressed here (59):
- Bx (Beadex): (embryonic stage 15, RNA in situ); (embryonic stage 16, RNA in situ); 2 more
- COX5B (Cytochrome c oxidase subunit 5B): (embryonic stage 13, RNA in situ); (embryonic stage 15, RNA in situ); 2 more
- E(spl)m2-BFM (Enhancer of split m2, Bearded family member): (embryonic stage 16, RNA in situ); (embryonic stage 13, RNA in situ); 2 more
- LeuRS-m (Leucyl-tRNA synthetase, mitochondrial): (embryonic stage 16, RNA in situ); (embryonic stage 13, RNA in situ); 2 more
- lab (labial): (third instar larval stage, in situ reporter) PMID:19319573; (embryonic stage 16, RNA in situ); 3 more
- CG42673 (uncharacterized protein): (embryonic stage 16, RNA in situ); (embryonic stage 14, RNA in situ); 2 more
- drl (derailed): (embryonic stage 15, RNA in situ); (embryonic stage 13, RNA in situ); 2 more
- br (broad): (embryonic stage 16, RNA in situ); (embryonic stage 15, RNA in situ); 2 more
- PCNA (Proliferating cell nuclear antigen): (embryonic stage 14, RNA in situ); (embryonic stage 15, RNA in situ); 2 more
- Kaz (Katazuke): (embryonic stage 14, RNA in situ); (embryonic stage 13, RNA in situ); 2 more
- Noa36 (Noa36): (embryonic stage 16, RNA in situ); (embryonic stage 14, RNA in situ); 2 more
- CG1273 (uncharacterized protein): (embryonic stage 16, RNA in situ); (embryonic stage 13, RNA in situ); 2 more
- dve (defective proventriculus): (third instar larval stage, in situ reporter) PMID:19319573
- sgl (sugarless): (embryonic stage 13, RNA in situ); (embryonic stage 14, RNA in situ); 2 more
- Myd88 (Myd88): (embryonic stage 16, RNA in situ); (embryonic stage 15, RNA in situ); 2 more
- Lis-1 (Lissencephaly-1): (embryonic stage 13, RNA in situ); (embryonic stage 15, RNA in situ); 2 more
- Tsp42Ed (Tetraspanin 42Ed): (embryonic stage 13, RNA in situ); (embryonic stage 14, RNA in situ); 2 more
- Sply (Sphingosine-1-phosphate lyase): (embryonic stage 13, RNA in situ); (embryonic stage 15, RNA in situ); 2 more
- CG11164 (uncharacterized protein): (embryonic stage 15, RNA in situ); (embryonic stage 14, RNA in situ); 2 more
- Orc5 (Origin recognition complex subunit 5): (embryonic stage 16, RNA in situ); (embryonic stage 13, RNA in situ); 2 more
- Ugt37D1 (UDP-glycosyltransferase family 37 member D1): (embryonic stage 13, RNA in situ); (embryonic stage 14, RNA in situ); 2 more
- blo (bloated): (embryonic stage 15, RNA in situ); (embryonic stage 14, RNA in situ); 2 more
- laza (lazaro): (embryonic stage 16, RNA in situ); (embryonic stage 14, RNA in situ); 2 more
- RnrS (Ribonucleoside diphosphate reductase small subunit): (embryonic stage 15, RNA in situ); (embryonic stage 14, RNA in situ); 2 more
- out (outsiders): (embryonic stage 16, RNA in situ); (embryonic stage 15, RNA in situ); 2 more
- Tre1 (Trapped in endoderm 1): (embryonic stage 15, RNA in situ); (embryonic stage 13, RNA in situ); 2 more
- CG11811 (uncharacterized protein): (embryonic stage 14, RNA in situ); (embryonic stage 15, RNA in situ); 2 more
- Bcs1 (Bcs1 chaperone): (embryonic stage 15, RNA in situ); (embryonic stage 13, RNA in situ); 2 more
- 5-HT7 (5-hydroxytryptamine (serotonin) receptor 7): (embryonic stage 13, RNA in situ); (embryonic stage 15, RNA in situ); 2 more
- CG31098 (uncharacterized protein): (embryonic stage 14, RNA in situ); (embryonic stage 16, RNA in situ); 2 more
- MESR3 (Misexpression suppressor of ras 3): (embryonic stage 16, RNA in situ); (embryonic stage 13, RNA in situ); 2 more
- kay (kayak): (embryonic stage 13, RNA in situ); (embryonic stage 14, RNA in situ); 2 more
- Sulf1 (Sulfated): (embryonic stage 13, RNA in situ); (embryonic stage 14, RNA in situ); 2 more
- ry (rosy): (embryonic stage 15, RNA in situ); (embryonic stage 16, RNA in situ); 2 more
- Usp12-46 (Ubiquitin-specific protease 12/46): (embryonic stage 14, RNA in situ); (embryonic stage 16, RNA in situ); 2 more
- CG8562 (uncharacterized protein): (embryonic stage 14, RNA in situ); (embryonic stage 16, RNA in situ); 2 more
- DopEcR (Dopamine/Ecdysteroid receptor): (embryonic stage 15, RNA in situ); (embryonic stage 14, RNA in situ); 2 more
- Acat2 (Acetyl-CoA acetyltransferase 2): (embryonic stage 14, RNA in situ); (embryonic stage 15, RNA in situ); 2 more
- noc (no ocelli): (embryonic stage 14, RNA in situ); (embryonic stage 13, RNA in situ); 2 more
- CG10300 (uncharacterized protein): (embryonic stage 14, RNA in situ); (embryonic stage 16, RNA in situ); 2 more
- fng (fringe): (embryonic stage 13, RNA in situ); (embryonic stage 15, RNA in situ); 2 more
- CG11367 (uncharacterized protein): (embryonic stage 16, RNA in situ); (embryonic stage 13, RNA in situ); 2 more
- bw (brown): (embryonic stage 15, RNA in situ); (embryonic stage 14, RNA in situ); 2 more
- Orp8 (Oxysterol-binding protein-related protein 8): (embryonic stage 13, RNA in situ); (embryonic stage 15, RNA in situ); 2 more
- E2f1 (E2F transcription factor 1): (embryonic stage 14, RNA in situ); (embryonic stage 13, RNA in situ); 2 more
- Ae2 (Anion exchanger 2): (larval stage, immunohistochemistry) PMID:20573195
- Rbf (Retinoblastoma-family protein): (embryonic stage 13, RNA in situ); (embryonic stage 14, RNA in situ); 2 more
- CG15695 (uncharacterized protein): (embryonic stage 13, RNA in situ); (embryonic stage 14, RNA in situ); 2 more
- Spt-I (Serine palmitoyltransferase subunit I): (embryonic stage 15, RNA in situ); (embryonic stage 14, RNA in situ); 2 more
- Cyt-c-p (Cytochrome c proximal): (embryonic stage 14, RNA in situ); (embryonic stage 16, RNA in situ); 2 more
- Vav (Vav guanine nucleotide exchange factor): (embryonic stage 13, RNA in situ); (embryonic stage 14, RNA in situ); 2 more
- Orct (Organic cation transporter): (embryonic stage 13, RNA in situ); (embryonic stage 14, RNA in situ); 2 more
- AhcyL1 (Adenosylhomocysteinase like 1): (embryonic stage 14, RNA in situ); (embryonic stage 13, RNA in situ); 2 more
- CG10479 (uncharacterized protein): (embryonic stage 16, RNA in situ); (embryonic stage 15, RNA in situ); 2 more
- pHCl-2 (pH-sensitive chloride channel 2): (third instar larval stage, in situ reporter) PMID:32269334; (third instar larval stage, immunohistochemistry) PMID:32269334
- trx (trithorax): (embryonic stage 15, RNA in situ); (embryonic stage 14, RNA in situ); 2 more
- mRpL24 (mitochondrial ribosomal protein L24): (embryonic stage 15, RNA in situ); (embryonic stage 14, RNA in situ); 2 more
- SREBP (Sterol regulatory element binding protein): (embryonic stage 13, RNA in situ); (embryonic stage 16, RNA in situ); 2 more
- comm (commissureless): (embryonic stage 16, RNA in situ); (embryonic stage 14, RNA in situ); 2 more
